epidermal cell
Danio rerio, ZFIN single-gene phenotypes, by affected structure or process

A cell found in the outermost layer of the organism.

Identifier: ZFA:0009183
Synonyms: epidermal cells
Parent terms: is a squamous epithelial cell
Aspect: zebrafish anatomy

Genes whose perturbation gives this phenotype (22):
- atp1b1a (ATPase Na+/K+ transporting subunit beta 1a): (increased amount) atp1b1a<m14/m14> (AB) ZDB-PUB-080327-1; (aggregated) atp1b1a<m14/m14> ZDB-PUB-160531-1; (aggregated) atp1b1a<m14/m14> (AB) ZDB-PUB-080327-1; 2 more
- capzb (capping actin protein of muscle Z-line subunit beta): (filamentous actin increased distribution) capzb<hi1858bTg/hi1858bTg>; pc21Tg ZDB-PUB-160114-5; (circular) capzb<hi1858bTg/hi1858bTg>; gz7Tg ZDB-PUB-160114-5; (decreased size) capzb<hi1858bTg/hi1858bTg>; gz7Tg ZDB-PUB-160114-5
- dsc2l (desmocollin 2 like): (desmosome decreased amount) TL + MO4-dsc2l ZDB-PUB-120117-1; (desmosome malformed) TL + MO4-dsc2l ZDB-PUB-120117-1
- foxi3a (forkhead box I3a): (absent) WT + MO6-foxi3a ZDB-PUB-070625-18
- foxi3b (forkhead box I3b): (absent) WT + MO5-foxi3b ZDB-PUB-070625-18
- grhl3 (grainyhead like transcription factor 3): (membrane spatial pattern) zf106Tg/zf106Tg + MO4-grhl3 ZDB-PUB-210928-19; (delamination increased frequency) TU + MO4-grhl3 ZDB-PUB-210928-19; (delamination cellular spatiotemporal quality) zf106Tg/zf106Tg + MO4-grhl3 ZDB-PUB-210928-19; 2 more
- kank3 (KN motif and ankyrin repeat domains 3): (increased variability of size) WT + MO1-kank3 ZDB-PUB-120306-19
- lama5 (laminin subunit alpha 5): (shape) lama5<m538/m538> (AB) ZDB-PUB-071009-13
- llgl2 (LLGL scribble cell polarity complex component 2): (morphology) llgl2<to6/to6> ZDB-PUB-091120-51; (morphology) llgl2<to6/to6>; zf166Tg ZDB-PUB-091120-51
- myo5b (myosin VB): (increased amount) zf106Tg/zf106Tg + MO1-myo5b ZDB-PUB-210928-19; (spatial pattern) zf106Tg/zf106Tg + MO1-myo5b ZDB-PUB-210928-19; (delamination increased frequency) TU + MO1-myo5b ZDB-PUB-210928-19; 10 more
- popdc1 (popeye domain cAMP effector 1): (separated from epidermal cell) WT + MO2-popdc1 ZDB-PUB-121010-19; (bicellular tight junction decreased length) WT + MO1-popdc1 ZDB-PUB-121010-19; (separated from epidermal cell) WT + MO1-popdc1 ZDB-PUB-121010-19; 3 more
- s1pr2 (sphingosine-1-phosphate receptor 2): (aggregated) WT + MO1-s1pr2 ZDB-PUB-150127-2; (aggregated) s1pr2<m93/m93> ZDB-PUB-150127-2
- snap29 (synaptosome associated protein 29): (adherens junction malformed) snap29<sa13359/sa13359> ZDB-PUB-190206-10
- syne3 (spectrin repeat containing, nuclear envelope family member 3): (keratin filament spatial pattern) syne3<hu6448/hu6448> ZDB-PUB-110214-20
- tp63 (tumor protein p63): (decreased amount) WT + MO1-tp63 + MO2-tp63 ZDB-PUB-070625-18
- unm_t30270: (structure) unm_t30270<t30270> (TU) ZDB-PUB-060606-1
- unm_t30832: (circular) unm_t30832<t30832> (TU) ZDB-PUB-060606-1
- unm_t30854: (decreased amount) unm_t30854<t30854> (TU) ZDB-PUB-060606-1
- unm_t30868: (circular) unm_t30868<t30868> (TU) ZDB-PUB-060606-1
- unm_t30993: (circular) unm_t30993<t30993> (TU) ZDB-PUB-060606-1
- unm_t30997: (circular) unm_t30997<t30997> (TU) ZDB-PUB-060606-1
- unm_t31109: (circular) unm_t31109<t31109> (TU) ZDB-PUB-060606-1
